Organism: Danio rerio
Source: Alliance of Genome Resources disease annotations
Evidence codes: IEA electronic annotation

Associated genes (128):
- si:dkey-241l7.6 (si:dkey-241l7.6): marker via orthology, IEA based on REG1A (Hsa)
- sox2 (SRY-box transcription factor 2): marker via orthology, IEA based on SOX2 (Hsa)
- ncam1b (neural cell adhesion molecule 1b): marker via orthology, IEA based on NCAM1 (Hsa)
- alox5a (arachidonate 5-lipoxygenase a): marker via orthology, IEA based on ALOX5 (Hsa)
- nos2a (nitric oxide synthase 2a, inducible): marker via orthology, IEA based on NOS2 (Hsa)
- prss1 (serine protease 1): marker via orthology, IEA based on PRSS2 (Hsa)
- slc4a4a (solute carrier family 4 member 4a): marker via orthology, IEA based on SLC4A4 (Hsa)
- ptgs2a (prostaglandin-endoperoxide synthase 2a): marker via orthology, IEA based on PTGS2 (Hsa)
- socs3a (suppressor of cytokine signaling 3a): marker via orthology, IEA based on SOCS3 (Hsa)
- ugt1b2 (UDP glucuronosyltransferase 1 family, polypeptide B2): marker via orthology, IEA based on UGT1A9 (Hsa)
- si:dkey-78a14.4 (si:dkey-78a14.4): implicated via orthology, IEA based on NAT2 (Hsa)
- si:dkey-78a14.5 (si:dkey-78a14.5): implicated via orthology, IEA based on NAT2 (Hsa)
- nr1h4 (nuclear receptor subfamily 1, group H, member 4): marker via orthology, IEA based on Nr1h4 (Rno)
- si:ch211-125e6.14 (si:ch211-125e6.14): marker via orthology, IEA based on REG1A (Hsa)
- anxa2a (annexin A2a): marker via orthology, IEA based on ANXA2 (Hsa)
- cycsa (cytochrome c, somatic a): implicated via orthology, IEA based on CYCS (Hsa)
- cdkn2 (cyclin dependent kinase inhibitor 2): marker via orthology, IEA based on CDKN2A (Hsa)
- insb (preproinsulin b): marker via orthology, IEA based on INS (Hsa)
- mmp2 (matrix metallopeptidase 2): marker via orthology, IEA based on Mmp2 (Rno); IEA based on MMP2 (Hsa)
- adrb2b (adrenoceptor beta 2, surface b): marker via orthology, IEA based on ADRB2 (Hsa)
- atg101 (autophagy related 101): marker via orthology, IEA based on ATG101 (Hsa)
- mthfr (methylenetetrahydrofolate reductase (NAD(P)H)): implicated via orthology, IEA based on MTHFR (Hsa)
- alox5b.2 (arachidonate 5-lipoxygenase b, tandem duplicate 2): marker via orthology, IEA based on ALOX5 (Hsa)
- si:ch211-125e6.11 (si:ch211-125e6.11): marker via orthology, IEA based on REG1A (Hsa)
- gnas (GNAS complex locus): implicated via orthology, IEA based on GNAS (Hsa)
- wdhd1 (WD repeat and HMG-box DNA binding protein 1): implicated via orthology, IEA based on WDHD1 (Hsa)
- ugt1a5 (UDP glucuronosyltransferase 1 family, polypeptide A5): marker via orthology, IEA based on UGT1A9 (Hsa)
- si:dkey-241l7.3 (si:dkey-241l7.3): marker via orthology, IEA based on REG1A (Hsa)
- krt8 (keratin 8): marker via orthology, IEA based on KRT7 (Hsa)
- zgc:158846 (zgc:158846): marker via orthology, IEA based on KRT7 (Hsa)
- wnt9a (wingless-type MMTV integration site family, member 9A): marker via orthology, IEA based on WNT9A (Hsa)
- tgfbr2a (transforming growth factor beta receptor 2a): marker via orthology, IEA based on Tgfbr2 (Rno)
- braf (B-Raf proto-oncogene, serine/threonine kinase): implicated via orthology, IEA based on BRAF (Hsa)
- lectin (lectin): marker via orthology, IEA based on REG1A (Hsa)
- ptgs2b (prostaglandin-endoperoxide synthase 2b): marker via orthology, IEA based on PTGS2 (Hsa)
- slc60a1a (solute carrier family 60 member 1a): marker via orthology, IEA based on SLC60A1 (Hsa)
- ugt1b7 (UDP glucuronosyltransferase 1 family, polypeptide B7): marker via orthology, IEA based on UGT1A9 (Hsa)
- tgfbr2b (transforming growth factor beta receptor 2b): marker via orthology, IEA based on Tgfbr2 (Rno)
- zgc:101040 (zgc:101040): implicated via orthology, IEA based on NAT2 (Hsa)
- gstp1.1 (glutathione S-transferase pi 1.1): implicated via orthology, IEA based on GSTP1 (Hsa)
- kitb (KIT proto-oncogene, receptor tyrosine kinase b): marker via orthology, IEA based on KIT (Hsa)
- tgfb1a (transforming growth factor, beta 1a): marker via orthology, IEA based on Tgfb1 (Rno); IEA based on TGFB1 (Hsa)
- ppp3cb (protein phosphatase 3, catalytic subunit, beta isozyme): marker via orthology, IEA based on PPP3CA (Hsa)
- sox17 (SRY-box transcription factor 17): marker via orthology, IEA based on Sox17 (Rno)
- cycsb (cytochrome c, somatic b): implicated via orthology, IEA based on CYCS (Hsa)
- ogg1 (8-oxoguanine DNA glycosylase): implicated via orthology, IEA based on OGG1 (Hsa)
- ppiab (peptidylprolyl isomerase Ab (cyclophilin A)): implicated via orthology, IEA based on PPIA (Hsa)
- dre-mir-21-1 (microRNA 21-1): marker via orthology, IEA based on MIR21 (Hsa)
- zgc:172053 (zgc:172053): marker via orthology, IEA based on REG1A (Hsa)
- gstm.2 (glutathione S-transferase mu tandem duplicate 2): implicated via orthology, IEA based on GSTM1 (Hsa)
- socs3b (suppressor of cytokine signaling 3b): marker via orthology, IEA based on SOCS3 (Hsa)
- tnca (tenascin Ca): marker via orthology, IEA based on Tnc (Rno)
- panx2 (pannexin 2): marker via orthology, IEA based on PANX2 (Hsa)
- notch1a (notch receptor 1a): marker via orthology, IEA based on NOTCH1 (Hsa)
- epoa (erythropoietin a): marker via orthology, IEA based on Epo (Rno)
- hgfa (hepatocyte growth factor a): marker via orthology, IEA based on HGF (Hsa)
- ppifa (peptidylprolyl isomerase Fa): implicated via orthology, IEA based on PPIA (Hsa)
- muc2.1 (mucin 2.1): marker via orthology, IEA based on MUC2 (Hsa)
- nos2b (nitric oxide synthase 2b, inducible): marker via orthology, IEA based on NOS2 (Hsa)
- ppp3ca (protein phosphatase 3, catalytic subunit, alpha isozyme): marker via orthology, IEA based on PPP3CA (Hsa)
- il6 (interleukin 6 (interferon, beta 2)): marker via orthology, IEA based on IL6 (Hsa)
- il4r.1 (interleukin 4 receptor, tandem duplicate 1): marker via orthology, IEA based on IL4R (Hsa)
- osbp2b (oxysterol binding protein 2b): marker via orthology, IEA based on OSBP2 (Hsa)
- si:dkey-241l7.5 (si:dkey-241l7.5): marker via orthology, IEA based on REG1A (Hsa)
- gstm.1 (glutathione S-transferase mu, tandem duplicate 1): implicated via orthology, IEA based on GSTM1 (Hsa)
- osbpl7 (oxysterol binding protein-like 7): marker via orthology, IEA based on OSBPL7 (Hsa)
- slc60a1b (solute carrier family 60 member 1b): marker via orthology, IEA based on SLC60A1 (Hsa)
- si:rp71-1f1.5 (si:rp71-1f1.5): implicated via orthology, IEA based on NAT2 (Hsa)
- met (MET proto-oncogene, receptor tyrosine kinase): marker via orthology, IEA based on MET (Hsa), Met (Rno)
- krt5 (keratin 5): marker via orthology, IEA based on KRT7 (Hsa)
- fscn1b (fascin actin-bundling protein 1b): marker via orthology, IEA based on FSCN1 (Hsa)
- prrg4 (proline rich Gla (G-carboxyglutamic acid) 4 (transmembrane)): marker via orthology, IEA based on PRRG4 (Hsa)
- tgfb1b (transforming growth factor, beta 1b): marker via orthology, IEA based on TGFB1 (Hsa)
- apc (APC regulator of WNT signaling pathway): implicated via orthology, IEA based on APC (Hsa)
- epor (erythropoietin receptor): marker via orthology, IEA based on Epor (Rno)
- slc4a4b (solute carrier family 4 member 4b): marker via orthology, IEA based on SLC4A4 (Hsa)
- gstp1.2 (glutathione S-transferase pi 1.2): implicated via orthology, IEA based on GSTP1 (Hsa)
- mmp9 (matrix metallopeptidase 9): marker via orthology, IEA based on MMP9 (Hsa), Mmp9 (Rno)
- zgc:103601 (zgc:103601): implicated via orthology, IEA based on NAT2 (Hsa)
- mki67 (marker of proliferation Ki-67): marker via orthology, IEA based on MKI67 (Hsa)
- ugt1b5 (UDP glucuronosyltransferase 1 family, polypeptide B5): marker via orthology, IEA based on UGT1A9 (Hsa)
- anxa2b (annexin A2b): marker via orthology, IEA based on ANXA2 (Hsa)
- ugt1b4 (UDP glucuronosyltransferase 1 family, polypeptide B4): marker via orthology, IEA based on UGT1A9 (Hsa)
- mdm2 (MDM2 proto-oncogene): marker via orthology, IEA based on MDM2 (Hsa)
- osbp2a (oxysterol binding protein 2a): marker via orthology, IEA based on OSBP2 (Hsa)
- si:ch211-125e6.5 (si:ch211-125e6.5): marker via orthology, IEA based on REG1A (Hsa)
- apoa1b (apolipoprotein A1b): marker via orthology, IEA based on APOA1 (Hsa)
- ugt1b3 (UDP glucuronosyltransferase 1 family, polypeptide B3): marker via orthology, IEA based on UGT1A9 (Hsa)
- slc7a5 (solute carrier family 7 member 5): marker via orthology, IEA based on SLC7A5 (Hsa) | implicated via orthology, IEA based on SLC7A5 (Hsa)
- prss56 (serine protease 56): marker via orthology, IEA based on PRSS56 (Hsa)
- pawr (PRKC, apoptosis, WT1, regulator): marker via orthology, IEA based on PAWR (Hsa)
- hgfb (hepatocyte growth factor b): marker via orthology, IEA based on HGF (Hsa), Hgf (Rno)
- notch1b (notch receptor 1b): marker via orthology, IEA based on NOTCH1 (Hsa)
- pir (pirin): marker via orthology, IEA based on PIR (Hsa)
- apoa1a (apolipoprotein A1a): marker via orthology, IEA based on APOA1 (Hsa)
- si:busm1-57f23.1 (si:busm1-57f23.1): marker via orthology, IEA based on CST1 (Hsa)
- ncam1a (neural cell adhesion molecule 1a): marker via orthology, IEA based on NCAM1 (Hsa)
- dre-mir-21-2 (microRNA 21-2): marker via orthology, IEA based on MIR21 (Hsa)
- alox5b.3 (arachidonate 5-lipoxygenase b, tandem duplicate 3): marker via orthology, IEA based on ALOX5 (Hsa)
- thbs1b (thrombospondin 1b): implicated via orthology, IEA based on THBS1 (Hsa) | marker via orthology, IEA based on THBS1 (Hsa)
- ttr (transthyretin (prealbumin, amyloidosis type I)): marker via orthology, IEA based on TTR (Hsa)
- si:dkey-241l7.2 (si:dkey-241l7.2): marker via orthology, IEA based on REG1A (Hsa)
- fgf2 (fibroblast growth factor 2): marker via orthology, IEA based on FGF2 (Hsa)
- ppiaa (peptidylprolyl isomerase Aa (cyclophilin A)): implicated via orthology, IEA based on PPIA (Hsa)
- adrb2a (adrenoceptor beta 2, surface a): marker via orthology, IEA based on ADRB2 (Hsa)
- ins (preproinsulin): marker via orthology, IEA based on INS (Hsa)
- ezh2 (enhancer of zeste 2 polycomb repressive complex 2 subunit): implicated via orthology, IEA based on EZH2 (Hsa)
- asph (aspartate beta-hydroxylase): implicated via orthology, IEA based on ASPH (Hsa)
- alox5b.1 (arachidonate 5-lipoxygenase b, tandem duplicate 1): marker via orthology, IEA based on ALOX5 (Hsa)
- eslec (eosinophil lineage-specific marker): marker via orthology, IEA based on REG1A (Hsa)
- prex2 (phosphatidylinositol-3,4,5-trisphosphate-dependent Rac exchange factor 2): implicated via orthology, IEA based on PREX2 (Hsa)
- faslg (Fas ligand (TNF superfamily, member 6)): implicated via orthology, IEA based on FASLG (Hsa)
- abcc2 (ATP binding cassette subfamily C member 2): implicated via orthology, IEA based on ABCC2 (Hsa)
- hdac6 (histone deacetylase 6): marker via orthology, IEA based on HDAC6 (Hsa)
- si:ch211-196f2.3 (si:ch211-196f2.3): marker via orthology, IEA based on MUC3A (Hsa)
- fscn1a (fascin actin-bundling protein 1a): marker via orthology, IEA based on FSCN1 (Hsa)
- tnfaip3 (tumor necrosis factor, alpha-induced protein 3): marker via orthology, IEA based on TNFAIP3 (Hsa)
- runx3 (RUNX family transcription factor 3): marker via orthology, IEA based on RUNX3 (Hsa)
- muc5d (mucin 5d): marker via orthology, IEA based on MUC5AC (Hsa), MUC5B (Hsa); IEA based on MUC5AC (Hsa)
- kita (KIT proto-oncogene, receptor tyrosine kinase a): marker via orthology, IEA based on KIT (Hsa)
- thbs1a (thrombospondin 1a): implicated via orthology, IEA based on THBS1 (Hsa) | marker via orthology, IEA based on THBS1 (Hsa)
- rassf8b (Ras association domain family member 8b): marker via orthology, IEA based on RASSF8 (Hsa)
- ugt1b1 (UDP glucuronosyltransferase 1 family, polypeptide B1): marker via orthology, IEA based on UGT1A9 (Hsa)
- epob (erythropoietin b): marker via orthology, IEA based on Epo (Rno)
- ugt1a4 (UDP glucuronosyltransferase 1 family, polypeptide A4): marker via orthology, IEA based on UGT1A9 (Hsa)
- tncb (tenascin Cb): marker via orthology, IEA based on Tnc (Rno)
- si:dkey-241l7.4 (si:dkey-241l7.4): marker via orthology, IEA based on REG1A (Hsa)
- mgmt (O-6-methylguanine-DNA methyltransferase): implicated via orthology, IEA based on MGMT (Hsa)

Further genes annotated to more specific terms (36):
- ptena (phosphatase and tensin homolog A)
- pbrm1l (polybromo 1, like)
- rac1a (Rac family small GTPase 1a)
- lcn15 (lipocalin 15)
- arid1aa (AT-rich interaction domain 1Aa)
- lrp1bb (low density lipoprotein receptor-related protein 1Bb)
- becn1 (beclin 1, autophagy related)
- foxp3b (forkhead box P3b)
- smad4b (SMAD family member 4b)
- hsp90aa1.1 (heat shock protein 90 alpha family class A member 1, tandem duplicate 1)
- foxp3a (forkhead box P3a)
- ptgdsb.2 (prostaglandin D2 synthase b, tandem duplicate 2)
- kras (KRas proto-oncogene, GTPase)
- smad4a (SMAD family member 4a)
- ptgdsa (prostaglandin D2 synthase a)
- idh1 (isocitrate dehydrogenase (NADP(+)) 1)
- idh2 (isocitrate dehydrogenase (NADP(+)) 2)
- rac1b (Rac family small GTPase 1b)
- runx1 (RUNX family transcription factor 1)
- xpo1b (exportin 1 (CRM1 homolog, yeast) b)
- hsp90ab1 (heat shock protein 90 alpha family class B member 1)
- tep1 (telomerase-associated protein 1)
- mir200b (microRNA 200b)
- dre-mir-152 (microRNA 152)
- ptenb (phosphatase and tensin homolog B)
- arid1ab (AT-rich interaction domain 1Ab)
- zgc:153704 (zgc:153704)
- lrp1ba (low density lipoprotein receptor-related protein 1Ba)
- gata6 (GATA binding protein 6)
- kmt2ca (lysine methyltransferase 2Ca)
- bap1 (BRCA1 associated deubiquitinase 1)
- hsp90aa1.2 (heat shock protein 90 alpha family class A member 1, tandem duplicate 2)
- xpo1a (exportin 1 (CRM1 homolog, yeast) a)
- fas (Fas cell surface death receptor)
- pbrm1 (polybromo 1)
- kmt2cb (lysine methyltransferase 2Cb)

Disease: cholangiocarcinoma
A bile duct adenocarcinoma that has material basis in bile duct epithelial cells.
Identifier: DOID:4947
Synonyms: adult primary cholangiocarcinoma; adult primary cholangiocellular carcinoma; cholangiocarcinomas; Cholangiocellular Carcinoma; cholangiocellular carcinomas; cholangiosarcoma
Parent terms: is a bile duct adenocarcinoma
Child terms with annotated genes: extrahepatic bile duct carcinoma (8); intrahepatic cholangiocarcinoma (37)
